Organism: Mus musculus
Source: Gene Ontology annotations
Aspect: molecular function
Evidence codes: IBA biological aspect of ancestor; IEA electronic annotation; ISO sequence orthology

Genes annotated directly (1):
- Trmt61a (tRNA methyltransferase 61A): enables, IEA; IBA; ISO

GO term: tRNA (adenine(58)-N1)-methyltransferase activity
Catalysis of the reaction: adenosine(58) in tRNA + S-adenosyl-L-methionine = H+ + N(1)-methyladenosine(58) in tRNA + S-adenosyl-L-homocysteine.
Identifier: GO:0160107
Synonyms: tRNA (adenine(58)-N(1))-methyltransferase activity; tRNA (m(1)A(58)) methyltransferase; tRNA m(1)A(58) methyltransferase
Parent terms: is a tRNA (adenine) methyltransferase activity
